Set: PAWR human tf ARCHS4 coexpression
Species: Homo sapiens
Database: Enrichr library ARCHS4 TFs Coexp
Set type: genes whose expression correlates most with the named gene across public RNA-seq samples
Resource: http://amp.pharm.mssm.edu/archs4

Genes (299):
AASS, ABCE1, ABHD12B, ACVR2B, ADAMTS19, ADGRL2, ADH5, AHCY, AIF1L, AJUBA, AK4, ALDH1B1, ALDH7A1, ANAPC1, ANKRD18CP, ANOS1, AP1M2, APELA, ARHGEF10, ARHGEF19, ASPM, ATIC, BCAT1, BEND3, BMPR1A,
BRIP1, BUB1B, C13orf42, CARNMT1, CBS, CBX2, CBX3, CCNC, CCNG1, CCT4, CCT5, CCT6A, CD24, CDC25A, CDC6, CDCA7L, CDH1, CDH3, CEBPZ, CECR2, CENPN, CENPU, CGNL1, CHAF1A, CHEK1,
CHML, CIP2A, CLDN6, CLN8, CNMD, CPSF2, CRIPTO, CRIPTO3, CSE1L, CTBP2, CTNNAL1, CYP2S1, DCAF13, DCPH1, DDX18, DDX21, DEK, DEPDC1, DEPDC1B, DESI2, DHFR, DHX15, DHX33, DIAPH3, DNMT3B,
DOCK1, DPPA4, DSCC1, DSG2, ECT2, EIF1AX, EIF3E, EIF4B, EPHA1, EPHB4, EPHX3, ERCC6L, ERVMER34-1, ESRP1, ESRP2, ETF1, F11R, FERMT2, FGFR1, FOXH1, FRAS1, FZD7, G2E3, G3BP1, GALNT7,
GAN, GFPT2, GGCT, GINS1, GJA1, GJC1, GMNN, GNPNAT1, GPR176, GRHL2, GTPBP4, GULP1, HEATR1, HELLS, HHLA1, HMGA2, HMGB3, HMMR, HNRNPA1, HNRNPAB, HSP90AB1, HSPD1, HTR7, IARS1, IGF2BP1,
IGF2BP3, IPO5, IPO7, JADE1, JARID2, JPT2, KIF11, KIF20B, KIF23, KLHDC7A, KNOP1, KPNB1, L1TD1, LAPTM4B, LARGE2, LARP1, LARS1, LDHB, LGR4, LIN28A, LOC102724560, LRATD2, LRPPRC, LRRK1, LRRN1,
MAD2L1, MAP7, MCM10, MCM3, MCM4, METAP2, MGST1, MIS18A, MSH2, MSH6, MTA3, MTAP, MTFR1, MTHFD1L, MTHFD2, MYH10, MYO19, MYO5C, N4BP3, NAA50, NANOG, NASP, NFE2L3, NLGN4X, NLN,
NOC3L, NPM1, NR6A1, NUCKS1, NUDT15, NUP155, NUP205, ORC1, PAICS, PANK3, PARPBP, PFAS, PFDN4, PHC1, PHGDH, PIK3C2A, PLS3, PODXL, POLR3G, POU5F1, PPAT, PPM1B, PPP1CC, PRDM14, PRDX1,
PRKCI, PRKDC, PRPF40A, PSAT1, PSIP1, PTPN14, PUM3, PUS7, QSER1, RAI14, RAN, RBBP8, RBPMS, RBPMS2, RCC2, RFC3, RFC4, RIF1, RMI2, ROR1, RP11-240B13.2, RP11-255H23.2, RPL22L1, RPL39L, RRAS2,
RRP15, RTRAF, SALL2, SALL4, SEMA6A, SEPHS1, SEPTIN10, SERBP1, SET, SETD6, SFRP1, SFRP2, SINHCAF, SKA3, SKIL, SLC16A1, SLC25A13, SLC38A1, SLC38A2, SLC39A10, SLC7A3, SMARCC1, SNRPF, SRSF1, SSB,
STK26, SUPT16H, SYNCRIP, TARS1, TCF7L1, TCOF1, TDRP, TEAD2, TENT5B, TERF1, TGIF1, TIMCC, TJP1, TMEM97, TMX1, TNPO1, TOM1L1, TPM1, TRIM24, TRIM71, TRIML2, TSR1, TTF2, TTK, TXLNG,
UBA2, UGP2, USO1, USP9X, VASH2, VCL, VRTN, VSIG10, WDHD1, WDR12, WDR43, WEE1, WWC2, XPO1, XPOT, XRCC5, YAP1, YES1, ZFP42, ZIC2, ZIC5, ZNF121, ZNF732, ZSCAN10
